# RAD21

Organism: Homo sapiens
Source: Enrichr library Transcription Factor PPIs
Set type: proteins that physically interact with the named protein or belong to its complex

Genes (236):
ACAT1 ACTR3 AHSP AIRE AMPD3 ANAPC4 API5 APOB ARG1 AZU1 C1QBP C3 CAD CALML3 CALML5 CAPN1 CASP7 CBR1 CCDC7 CCT2 CCT3 CCT7 CCT8 CDC34 CDCA5
CDK9 CDKN2AIP CEBPB CFL1 CHD3 CHD4 CHTF18 CLASP2 CLP1 CLU CP CPS1 CSTA CSTB CTCF CTSG CTTN CTTNBP2 CUL4A DAPK3 DDB1 DDX3X DEK DHX9 DIP2B
DISC1 DNAJB4 DYNLT1 EEF1D EIF2S1 EIF2S3 EIF3A EIF3B EIF3C EIF3D EIF3F EIF3I EIF4A1 EIF4G1 ESRRB EVL EVX1 EWSR1 FASN FEN1 FHL3 FLNB FOXP3 G3BP1 GAPVD1
GNL1 GTPBP1 H1-3 H1-5 H2AJ H4C1 H4C11 H4C12 H4C13 H4C14 H4C15 H4C16 H4C2 H4C3 H4C4 H4C5 H4C6 H4C8 H4C9 HNRNPA3 HNRNPH2 HNRNPU HSD17B8 HSP90AA1 HSP90AB1
IL7R ITGAM KIF3B KLF4 KPNB1 LRPPRC MCL1 MCM2 MCM3 MCM4 MCM7 MEA1 MPO MSH2 MSRB2 MT-CO2 MTA3 MTREX MYC NAA15 NACA NANOG NAP1L1 NCAPD2 NCAPG
NIPBL NPAT NSMCE2 NUMA1 OLA1 OR1E2 OSBP PCNA PDS5A PDS5B PDZD2 PFKL PGK1 PHACTR4 PIGR PIN4 POU5F1 PPM1D PPP1R15A PPP1R15B PRKDC PSMC1 PSMD2 PSPC1 RAD50
RAN REC8 RFC3 RNASE3 RNF123 RPL10 RPL11 RPL13 RPL17 RPL22 RPL22L1 RPL23 RPL23A RPL30 RPL35A RPL5 RPL6 RPS10 RPS11 RPS13 RPS14 RPS15A RPS16 RPS17 RPS18
RPS19 RPS2 RPS20 RPS25 RPS26P11 RPS27A RPS3 RPS3A RPS4X RPS5 RPS6 RPS7 S100A9 SARS2 SEPTIN1 SERPINB1 SETD3 SF3A3 SFPQ SIRT7 SMARCA5 SMC1A SMC2 SMC3 SMC4
SMR3B SNW1 SOX2 SRRM1 SSU72 STAG1 STAG2 STX10 SUMO1 SUMO2 SYNCRIP TCF15 TFG THSD7A TMPO TMSB4X TNFRSF14 TOP3A TPM3 TPR TRAIP TRAP1 TUBB4B UBA1 UBA52
UBC UBE2L6 UBE2O UBE3C WAPL WFDC5 WNT2B XIRP2 YBX1 YEATS2 ZNF80
